Organism: Homo sapiens
Source: Gene Ontology annotations
Aspect: biological process
Evidence codes: IDA direct assay; IEA electronic annotation; IMP mutant phenotype; ISS sequence or structural similarity

Genes annotated directly (9):
- PLK3 (polo like kinase 3): involved in, IDA PMID:21098032
- LRRC8A (leucine rich repeat containing 8 VRAC subunit A): involved in, IMP PMID:24725410; IMP PMID:24790029; IEA
- PDZD8 (PDZ domain containing 8): involved in, IDA PMID:40839735
- MAP7 (microtubule associated protein 7): involved in, ISS
- KCNMA1 (potassium calcium-activated channel subfamily M alpha 1): involved in, IDA PMID:10840032; IDA PMID:12388065
- MAP2K7 (mitogen-activated protein kinase kinase 7): involved in, IDA PMID:9535930
- MAPK13 (mitogen-activated protein kinase 13): involved in, IDA PMID:9731215
- ATF2 (activating transcription factor 2): involved in, IDA PMID:21098032
- MARVELD3 (MARVEL domain containing 3): acts upstream of or within, IMP PMID:24567356

Further genes annotated to more specific terms (57):
CASP3, SCN2A, XRCC6, LRRC8E, FXYD2, SERPINB6, TRPV3, OXSR1, ARHGEF2, ERRFI1, TSPO, TRPV4, WNK3, AQP1, LRRC8D, TNF, NFAT5, MLST8, AQP5, PAPPA2, NINJ1, TLR3, RELB, NLRP3, YBX3,
NLK, PTGS2, MYLK, DDX3X, MTOR, ITGA2, EPO, PYCARD, SLC4A11, SST, STK39, SLC12A6, ATP1A1, AKR1B1, CASP1, SLC12A5, HSP90AA1, CLCN2, WNK1, AVP, CAB39, PKD2, FBP1, RCSD1, ZFP36L1,
LRRC8C, CAPN3, SLC12A2, RPTOR, ICOSLG, SLC2A1, SCN7A

GO term: response to osmotic stress
Any process that results in a change in state or activity of a cell or an organism (in terms of movement, secretion, enzyme production, gene expression, etc.) as a result of a stimulus indicating an increase or decrease in the concentration of solutes outside the organism or cell.
Identifier: GO:0006970
Synonyms: osmotic response; osmotic stress response
Parent terms: is a response to stress; is a response to abiotic stimulus
Child terms with annotated genes: hypotonic response (13); hyperosmotic response (21); response to salt stress (14); response to non-ionic osmotic stress (1); cellular response to osmotic stress (47)
